Gene list: Enterovirus A protease 2A
Species: Homo sapiens
Database: Enrichr library Virus-Host PPI P-HIPSTer 2020
Set type: human proteins that interact, or are predicted to interact, with a virus or viral protein
Resource: http://phipster.org/

Genes (9):
ARHGEF4 BRCA1 FN1 GRB2 NPM1 SRC STAT1 STAT3 SUMO2
